Organism: Homo sapiens
Source: ChEA3 tissue library, cervix
Content: genes co-expressed with the factor in samples of this tissue

Co-expressed genes (300):
ZNF799, NANP, STN1, ANKEF1, ZNF443, ZNF354A, GNPNAT1, CTD-2561J22.2, BIVM-ERCC5, EPB41L4B, GABPA, ARL6, RDH14, BBS12, SLC71A2, AL109923.1, KLHL5, BMS1P10, CRYBG3, RAB27B, SEC24B, FEM1B, DLL1, ISY1-RAB43, ALKBH8,
TTC4, ZFP91, HOOK1, CENPQ, CLDN12, TMX2P1, LRRC1, AP3S1, ARHGEF35, UAP1, ARPP19, FBXO28, WDR89, RP11-423H2.1, HOXA1, FAM47E-STBD1, RP11-641D5.1, HNRNPA1P33, POLR3G, ANKRD20A4P, GJB5, DARS1, ZNF658, CMAS, ABITRAM,
NAA50, SERTAD4, STRN, PPP1R3D, C10orf88, HSP90AB3P, NTAQ1, RWDD4, UHMK1, CSNK2A1, RP11-140L24.4, JRKL, ARL2BP, ERO1A, AKIRIN1, RAB18, ASAP2, NUDT21, EXOC5, PRKCI, RAG1, NRIP1, CPNE3, INSIG2, MBOAT2,
ING2, SGMS2, DEK, CCDC68, DESI2, ALDH1A3, TJP2, CD2AP, GSK3B, TRUB1, PLS1, HOXA4, C18orf54, NDFIP2, SLK, CUL5, ENO1P1, ZNF565, ITGA6, RAD21, ERCC8, CXorf49, CXorf49B, HSD17B3, RAMACL,
B3GLCT, SERPINB5, PRKCQ, ZNF670, FZD6, ANKRD40, FPGT, RP11-761N21.2, TTK, PTMA, FBXO45, TRAPPC6B, DEPDC1, AL022067.1, LHX1, CLCA3P, MZT1, KDM4D, MAL2, LRATD2, PLPPR5, TMED2, METAP1, FOXD1, RP11-312J18.5,
HNRNPA1P34, RNF6, LHX6, FHOD3, TOPORS, PI4K2B, FAM3C2P, BTBD10, CTNNAL1, SIAH2, PEX3, ENDOD1, CTA-313A17.3, NCBP2, ARB2BP, RGS20, AC009487.6, CAMSAP2, ATG5, MARCHF5, KAT14, CFAP97, MYH16, FAM110C, CALM1,
CAV2, ABHD10, GJB3, SACK1B, RALGPS2, NUP37, CCDC87, DLGAP5, AC093616.4, CTAGE8, CD109, ALOXE3, CEP55, MTERF3, NCK1, POC5, ZNF887P, PTHLH, TOMM70, MRPL35, HSPE1P3, PTBP3, YES1, CDK8, ZNF732,
GPR180, PPIAP9, AK4, FLRT3, TSPAN1, EXD2, CYP4F11, ELAVL2, ARSJ, CCND2, PAIP2B, KLHL12, CDC50B, IFT52, ANXA8, RAD54B, CTSV, ENOPH1, RPL23AP69, PMS2P10, PLK4, SKA3, OLA1, AASDHPPT, LAMA3,
POLR3F, LGALSL, MRPL39, BIK, ECT2, DSG2, LRRC8C, AC005336.4, CDS1, YWHAQ, BLCAP, RRAS2, STEAP1, TGFA, STEAP1B, RNF2, DCK, AC022182.2, ZNF132, GABRA5, GJB2, ZNF420, CPOX, SPIN4, HNRNPA1P8,
BLOC1S5-TXNDC5, PPP1R14C, IMPACT, ASIC2, F3, ACTL6A, ZNF146, CDH1, PREP, LDAH, POT1, DCBLD2, TIGD4, SHLD2P3, RBM27, RPL23AP7, HMGA1P1, RSPO4, CKAP2, TBX18, SPIN1, GJB6, ACTBL2, RIPPLY2, ANLN,
ELK3, PRNP, PGAP4, KCNQ5, SLBP, MYO1B, SLITRK6, SETD3, PSPC1P2, FAM20B, SERPINA5, QRFPR, RAB38, MRPL30P1, OVOL2, RPS26P4, BBS10, MATN3, BNC1, ESX1, RBBP8, ZNF699, ZW10, BNIP3P17, SERPINB7,
LAMC2, NKX1-2, MYO5B, HSF2BP, S100A14, NUDT12, PRELID3B, CRKL, FASTKD2, TUBAL3, API5, DEPDC1B, COL17A1, PRIMPOL, C5orf15, EEF1A1P1, EVA1A, FBXL21P, LRRC40, SOCS4, TRNP1, HAS2, KATNAL1, GCK, SSX2IP

Transcription factor: ZNF823 (zinc finger protein 823)
